Tyrosinemia, Transient, of the Newborn
Homo sapiens, PathWhiz, Enrichment Map gene sets

Identifier: PW000470

Genes (16):
ADH1A ALDH3A1 AOC1 COMT DBH DCT DDC FAH GOT1 GSTZ1 HAAO HGD MAOA MIF PNMT TYR
